Organism: Homo sapiens
Source: Enrichr library Azimuth 2023
Set type: marker genes of a cell type
Resource: https://azimuth.hubmapconsortium.org/

Genes (9):
- COL25A1 (collagen type XXV alpha 1 chain)
- MYH11 (myosin heavy chain 11)
- PRR16 (proline rich 16)
- DLC1 (DLC1 Rho GTPase activating protein)
- PRKG1 (protein kinase cGMP-dependent 1)
- CARMN (cardiac mesoderm enhancer-associated non-coding RNA)
- ADGRL3 (adhesion G protein-coupled receptor L3)
- CACNA1C (calcium voltage-gated channel subunit alpha1 C)
- NTRK3 (neurotrophic receptor tyrosine kinase 3)

Set: Kidney-L1-Vascular Smooth Muscle / Pericyte
